Organism: Mus musculus
Source: Mouse Genome Informatics, Mammalian Phenotype annotations of single-gene genotypes

Genes whose perturbation gives this phenotype (55):
- Alg13 (asparagine-linked glycosylation 13): Alg13<Gt(P035H04)Wrst>/Y
- Ankrd11 (ankyrin repeat domain 11): Ankrd11<Yod>/Ankrd11<Yod> PMID:17986521
- Arpc5 (actin related protein 2/3 complex, subunit 5): Arpc5<em1.1Mway>/Arpc5<em1.1Mway> PMID:37382373
- Cep20 (centrosomal protein 20): Cep20<tm1.1(KOMP)Vlcg>/Cep20<tm1.1(KOMP)Vlcg> PMID:33686659
- Crb2 (crumbs family member 2): Crb2<tm1Vlcg>/Crb2<tm1Vlcg> PMID:22072575
- Cubn (cubilin): Cubn<tm1Sarg>/Cubn<tm1Sarg> PMID:16787536
- Dap3 (death associated protein 3): Dap3<Gt(OST147863)Lex>/Dap3<Gt(OST147863)Lex> PMID:17135360
- Dhx30 (DExH-box helicase 30): Dhx30<Gt(IG)1Zsj>/Dhx30<Gt(IG)1Zsj> PMID:25219788
- Dlg3 (discs large MAGUK scaffold protein 3): Dlg3<Gt(P038A02)Wrst>/Y
- Dnaaf2 (dynein, axonemal assembly factor 2): Dnaaf2<tm1.1(KOMP)Vlcg>/Dnaaf2<tm1.1(KOMP)Vlcg> PMID:31107948
- Dnmt1 (DNA methyltransferase 1): Dnmt1<tm2Enl>/Dnmt1<tm2Enl> PMID:17893328; Dnmt1<tm1Okan>/Dnmt1<tm2Enl> PMID:17893328
- Dync2li1 (dynein cytoplasmic 2 light intermediate chain 1): Dync2li1<tm1Aar>/Dync2li1<tm1Aar> PMID:15371312
- Enpp2 (ectonucleotide pyrophosphatase/phosphodiesterase 2): Enpp2<tm1.1Whm>/Enpp2<tm1.1Whm> PMID:16782887; Enpp2<tm1.1Vart>/Enpp2<tm1.1Vart> PMID:20079728; Enpp2<tm1Mmas>/Enpp2<tm1Mmas> PMID:19808661
- Flrt3 (fibronectin leucine rich transmembrane protein 3): Flrt3<tm2Kln>/Flrt3<tm2Kln> PMID:19056886
- Fn1 (fibronectin 1): Fn1<tm1Hyn>/Fn1<tm1Hyn> PMID:8306876
- Foxf1 (forkhead box F1): Foxf1<tm1Pca>/Foxf1<tm1Pca> PMID:11124112
- Furin (furin, paired basic amino acid cleaving enzyme): Furin<tm1Ajmr>/Furin<tm1Ajmr> PMID:9811571
- Hgs (HGF-regulated tyrosine kinase substrate): Hgs<tm1Sor>/Hgs<tm1Sor> PMID:10364163; Hgs<tm1Sug>/Hgs<tm1Sug> PMID:11094085
- Hus1 (HUS1 checkpoint clamp component): Hus1<tm1Led>/Hus1<tm1Led> PMID:10921903
- Ift57 (intraflagellar transport 57): Ift57<tm1Dwni>/Ift57<tm1Dwni> PMID:17027958; Ift57<tm2Dwni>/Ift57<tm2Dwni> PMID:17027958
- Kdm6a (lysine (K)-specific demethylase 6A): Kdm6a<tm1b(EUCOMM)Jae>/Kdm6a<tm1b(EUCOMM)Jae> PMID:22826230
- Mesp1 (mesoderm posterior 1): Mesp1<tm3Ysa>/Mesp1<tm3Ysa> PMID:9739106
- Nr6a1 (nuclear receptor subfamily 6, group A, member 1): Nr6a1<tm2Coo>/Nr6a1<tm2Coo> PMID:12381721; Nr6a1<tm1Coo>/Nr6a1<tm1Coo> PMID:11134352
- Numb (NUMB endocytic adaptor protein): Numb<tm1.1Zili>/Numb<tm1.1Zili> PMID:11412999
- Pagr1a (PAXIP1 associated glutamate rich protein 1A): Pagr1a<tm1Kaig>/Pagr1a<tm1Kaig> PMID:24633704
- Pdgfra (platelet derived growth factor receptor, alpha polypeptide): Pdgfra<tm9(Pdgfra/Fgfr1)Sor>/Pdgfra<tm11(EGFP)Sor> PMID:12748302
- Poglut1 (protein O-glucosyltransferase 1): Poglut1<Gt(IST10323G11)Tigm>/Poglut1<Gt(IST10323G11)Tigm> PMID:21490058
- Polg2 (polymerase (DNA directed), gamma 2, accessory subunit): Polg2<tm1.1Wcc>/Polg2<tm1.1Wcc> PMID:23197651
- Ppp1r35 (protein phosphatase 1, regulatory subunit 35): Ppp1r35<tm1.1(KOMP)Vlcg>/Ppp1r35<tm1.1(KOMP)Vlcg> PMID:32628936
- Prkar1a (protein kinase, cAMP dependent regulatory, type I, alpha): Prkar1a<tm1Gsm>/Prkar1a<tm1Gsm> PMID:12004056
- Psmd4 (proteasome (prosome, macropain) 26S subunit, non-ATPase, 4): Psmd4<tm2.1Smta>/Psmd4<tm2.1Smta> PMID:17646385
- Pten (phosphatase and tensin homolog): Pten<tm1Mak>/Pten<+> PMID:15492213
- Ptk2 (PTK2 protein tyrosine kinase 2): Ptk2<tm1Imeg>/Ptk2<tm1Imeg> PMID:7478517
- Ptpn11 (protein tyrosine phosphatase, non-receptor type 11): Ptpn11<tm1Paw>/Ptpn11<tm1Paw> PMID:9171349
- Ptpn12 (protein tyrosine phosphatase, non-receptor type 12): Ptpn12<tm1Mtr>/Ptpn12<tm1Mtr> PMID:17070019
- Rbl2 (RB transcriptional corepressor like 2): Rbl2<tm1Mru>/Rbl2<tm1Mru> PMID:9806916
- Rnf111 (ring finger protein 111): Rnf111<Gt(Betageo)1Vep>/Rnf111<Gt(Betageo)1Vep> PMID:11298452
- Rps6ka6 (ribosomal protein S6 kinase A6): Rps6ka6<Gt(RRS057)Byg>/Y
- Rttn (rotatin): Rttn<Gt(pGT1.8geo)7Pgr>/Rttn<Gt(pGT1.8geo)7Pgr> PMID:11900971
- Slc31a1 (solute carrier family 31, member 1): Slc31a1<tm1Djt>/Slc31a1<tm1Djt> PMID:11391005
- Slc34a2 (solute carrier family 34 (sodium phosphate), member 2): Slc34a2<tm1Khan>/Slc34a2<tm1Khan> PMID:19233126
- Smad5 (SMAD family member 5): Smad5<tm1.1Huy>/Smad5<tm1.1Huy> PMID:14502571
- Sox17 (SRY (sex determining region Y)-box 17): Sox17<tm1Ysk>/Sox17<tm1Ysk> PMID:11973269
- Srd5a3 (steroid 5 alpha-reductase 3): Srd5a3<Gt(OST436695)Lex>/Srd5a3<Gt(OST436695)Lex> PMID:20637498
- Stk11 (serine/threonine kinase 11): Stk11<tm2.1Tpm>/Stk11<tm2.1Tpm> PMID:11509733
- Sufu (SUFU negative regulator of hedgehog signaling): Sufu<rgsc2075>/Sufu<rgsc2075> PMID:25760946
- Supt20 (SPT20 SAGA complex component): Supt20<drey>/Supt20<drey> PMID:16751104
- Tjp1 (tight junction protein 1): Tjp1<tm1Sats>/Tjp1<tm1Sats> PMID:18353970
- Txnrd1 (thioredoxin reductase 1): Txnrd1<tm1.1Marc>/Txnrd1<tm1.1Marc> PMID:15713651
- Usp9x (ubiquitin specific peptidase 9, X chromosome): Usp9x<Gt(XK141)Byg>/Y
- Vrtn (vertebrae development associated): Vrtn<em#Lhhg>/Vrtn<em#Lhhg> PMID:29904281
- Wasl (WASP like actin nucleation promoting factor): Wasl<tm1.1Cgn>/Wasl<tm1.1Cgn> PMID:11559594
- Zfat (zinc finger and AT hook domain containing): Zfat<tm1Sawa>/Zfat<tm1Sawa> PMID:20660741
- Zfp568 (zinc finger protein 568): Zfp568<chato>/Zfp568<chato> PMID:18701545
- Zfp949 (zinc finger protein 949): Zfp949<tm1Htno>/Zfp949<tm1Htno> PMID:27196371

Phenotype: failure of initiation of embryo turning
failure to begin the axial rotation of the germ layers of the embryo during the primitive streak/early somite stage
Identifier: MP:0004180
Parent terms: is a abnormal embryo turning
